Organism: Homo sapiens
Source: Enrichr library ARCHS4 IDG Coexp
Set type: genes whose expression correlates most with the named gene across public RNA-seq samples
Resource: http://amp.pharm.mssm.edu/archs4

Genes (299):
ABCF1, AC004980.8, AC007016.3, AC009506.2, ACAT2, ACTMAP, ACTR1B, ADAM20P1, ADAT2, ADGRF5P1, ALKBH1, ANAPC10P1, ANKRD36C, ANKRD62P1, AP3B2, ARL10, ASPRV1, ATP8B4, BCDIN3D, BFAR, BIRC6, BLID, BTBD8, BTNL2, C1orf105,
C1orf146, C3orf18, C8orf76, CAVIN4, CCDC197, CCDC82, CCT4P2, CEP290, CFAP206, CFAP68, CHURC1-FNTB, CIAO2AP2, CIAO3, CICP16, CLLU1-AS1, CLN5, CLYBL, COQ10B, COQ10BP2, CSNK1G2P1, CTD-2046J7.1, CYB5R5, CYP20A1, DACH2, DGKE,
DGKG, DUSP4, DUSP6, EBF1, EFL1P1, EIF2S2, EIF4G2, ELAVL1, ELF1, EPHA6, ERAL1, ERCC8, ETV4, FAABTP, FAM117B, FAM151B, FAM47C, FBXW2, FGD4, FICD, FNTB, FRK, FXYD5, GALNTL6, GAPDHP1,
GAPDHP15, GAPDHP2, GAPDHP21, GAPDHP24, GAPDHP27, GAPDHP28, GAPDHP33, GAPDHP36, GAPDHP38, GAPDHP39, GAPDHP40, GAPDHP41, GAPDHP42, GAPDHP44, GAPDHP45, GAPDHP46, GAPDHP52, GAPDHP60, GAPDHP61, GAPDHP62, GAPDHP63, GAPDHP64, GAPDHP65, GAPDHP66, GAPDHP67,
GAPDHP68, GAPDHP69, GAPDHP70, GAPDHP71, GAPDHP72, GAPDHP73, GAPDHP75, GLCCI1, GORASP1, GPAT4, GPKOW, GPN2, GPR180, GRPEL2, HADHA, HEMK1, HIGD1AP17, KANK1, KCNE2, KCNJ14, KICS2, KPTN, KRTAP5-9, LGALS3, LHX3,
LLNLR-271C9.1, LNPK, LRCH2, LRPAP1, LRRC57, LRRC7, LYSMD4, LZTS1, MAEA, MAP2K3, MET, METTL25, METTL8, MMP16, MRM1, MRPL18, MRPL19, MRPL37, MRPL40P1, MRPS21P8, MRPS27, MTHFD2L, MTND4P9, NAIF1, NAV3,
NDUFA5P3, NELL2, NKAP, NOL11, NSMCE2, NUDT13, NXPH2, OCLM, OPRK1, OR52H1, OR7E29P, OR7E59P, ORMDL1, OTUD6B, PABPC5, PANK3, PANX1, PAX6, PCDH9, PCDHB18P, PEX12, PGGT1B, PHLDA1, PIGL, PIH1D1,
PNO1, POFUT3, POGLUT2P1, POLR2C, PPCDC, PPIAP15, PPP2R5E, PROS1, PROS2P, PRRG1, PSMB1, PSMB4, PSMC6, PSMD11, PTBP2, QTGAL, RAB34, RAB7A, RALYL, RBM14-RBM4, RBM4, RBM4B, RNF113B, RNF26, RP1-27O5.3,
RP11-1046B16.1, RP11-115C21.4, RP11-159J3.1, RP11-195E2.1, RP11-201O14.1, RP11-261B23.2, RP11-269G24.8, RP11-281J9.1, RP11-287D1.3, RP11-293I14.2, RP11-312B8.2, RP11-33E24.3, RP11-347H15.2, RP11-378G13.2, RP11-432B6.1, RP11-435I10.3, RP11-44N17.1, RP11-462H3.2, RP11-495P10.10, RP11-521C10.1, RP11-556O9.4, RP11-60E8.4, RP11-616K22.1, RP11-631M6.2, RP11-651P23.2,
RP11-673D15.7, RP11-697H9.5, RP11-83M16.4, RP5-972B16.2, RPL21P32, RPL7P49, S100A6, SASS6, SATB2, SCN10A, SCN1A, SERINC4, SERPINB1, SLC1A6, SLC35E3, SLC35E4, SLC67A2, SLCO4A1, SPATS2, SPDYE4, SPRY2, SRFBP1, ST6GAL1, STN1, STRC,
STX17, STX6, SUV39H1, SYT14, TAC1, TACR3, TADA1, TAS2R63P, TAS2R64P, TBC1D20, TCF4, TENM1, TIGD1, TIGD7, TMED10, TMED10P1, TMED10P2, TMEM161B, TMEM161BP1, TMEM41A, TMPRSS11CP, TNPO1P2, TPTE2P5, TRAV3, TRIB2,
TRIM39, TRPV5, TTC23, TUBB8P2, UBE2K, USP32P3, VAMP4, VTI1A, WIZ, YARS2, YIPF3, ZBED8, ZHX1-C8orf76, ZIK1, ZNF106, ZNF121, ZNF346, ZNF37BP, ZNF383, ZNF491, ZNF605, ZNF71, ZSCAN21, ZSCAN22

Set: TAS2R19 IDG GPCR ARCHS4 coexpression
